Organism: Homo sapiens
Source: ChEA3 tissue library, skin
Content: genes co-expressed with the factor in samples of this tissue

Co-expressed genes (300):
USP9YP28, AC136352.3, RP11-330M2.3, GAPDHP26, COX5A, PHF23, AC002486.2, EIF2S2, EME1, PFDN2, RPL12P5, MPPE1P1, PPIL1, OR9I1, RP11-255I10.1, AKIRIN1, LARS2, RP5-882O7.4, RP11-307E17.9, AC019181.3, TTLL13, WARS1P1, ANTKMT, DHX9, GEMIN4,
RP11-540B6.2, RPS19P1, CMTM7, DARS2, AP000857.2, MOCS1P1, DDX31, GLRX3, RP1-59B16.1, ARPC5L, RP11-477J21.2, TRIM27, EXO1, CCT7, RPS18P1, KNOP1, RP11-326K13.2, RPL30P14, GADD45GIP1, RP11-177N22.2, TWNK, SUV39H2, SSX5, NUP88, RPL12P35,
RP3-419C19.2, BRPF1, IST1, CCT4, CEBPZ, ZSCAN32, SMIM2, ISG20L2, PRR13P7, PANK4, LYAR, POLR1B, COA7, RPL13AP3, C8orf33, CHRNE, RP11-277B15.1, RP3-507I15.1, RP11-51L5.2, BLOC1S4, NDUFS5, JMJD4, RP11-521C20.1, NCBP2AS2, SURF2,
CTD-2061E19.1, HSPD1, FOXRED1, RPL36A-HNRNPH2, SOX30, WRAP53, GRHPR, ZNF3, TYW2, RP3-461P17.6, THAP12P9, RPL12P6, RP11-96L14.7, RBM8A, CBX3, ILF2, MCAT, SLC19A1, CDC25A, PDCD5, CCT2, HGH1, NACA2, DND1, ANKRD19P,
NT5DC2, PRDX2P3, P2RY11, SH2D7, EML5, PPP1R14D, CHMP7, PNMA8A, OR7E21P, MXD3, DEPDC1, AC011933.2, PWWP3B, M6PR, CD2BP2, C1QBP, IARS1, SLC25A11, MTND1P8, RP11-8J23.1, HSPD1P5, KIF4A, ZNF740, OR10AA1P, ZNF697,
MRPS16, TMEM51, BEGAIN, RPL13P, BOD1, TUBA1C, NAT10, NABP2, RP11-434D2.9, MAGOH, OR7E148P, RP11-382N13.1, B4GALT3, RFWD3, CSRNP2, EIF2S2P2, PIP5K1A, LARS1, CCT3, EFTUD2, PMCH, SLC35B4, LTAP1, RP11-568J23.1, RP11-542C16.2,
RPS10, RRP12, DGCR6, ISY1, BOLA2, EIF3J, TOP1, CCDC59, PNO1, BRICD5, ZNF189, SERBP1P5, RPL10AP5, PRIM1, C1orf35, ZNF859P, DBF4, GTPBP4, FANCD2, DHX57, PPP1R8, NAP1L4, BAIAP3, RP11-692M12.5, ZNF696,
FXR2, NAA10, AGGF1P3, AC004461.4, MEN1, CCT6A, CATSPERH, DPM1, PSRC1, SLC35G2, FUNDC2, BORA, AHSA1, RPL36AP39, DDTL, CTD-2021K4.1, AC006539.2, AK2, CTD-2544L4.1, RPL12P19, YY1AP1, GATC, KIAA0753, NSUN5, CBARP,
HDHD5, CTPS1, WWP1P1, RCC1, YRDC, SERBP1P6, GRWD1, UBA2, CTB-47B11.1, COX7A2, LRWD1, RANP3, OTOS, SEPTIN7P3, RP11-457K10.2, RGS20, RPS17P2, GINS1, LSMEM1, RP11-810P12.1, ARMC8P1, SNRPB, ABCF1, RNASEH2C, DDX39A,
MANEAL, SLC22A1, PRPF4, FUS, CBX8, MTCO2P12, LRRC75B, HIC2, RP11-324J13.1, PPID, PIH1D1, HIGD1AP11, AC125634.1, RP11-114H23.3, FANCI, PPIAP32, RPL38P3, NUF2, RTRAF, ALG5, CCT8, RP11-10G12.2, RNF11P2, ETF1, RP11-364L4.1,
NRGN, DCTN2, RPL10AP6, XPO1, TIMCC, TATDN2, YBX1P2, RUMY2, POLDIP3, RP11-339B21.8, RPL23AP59, ADORA2B, IMPDH1P6, PHF19, RP11-598P20.3, CDK1, RP11-275I14.2, DDX56, OR2A25, RP1-136J15.1, SF3B3, RP11-302F12.1, MRPL20, DCUN1D5, MOGS,
RP11-445N18.3, CERS2, HSPA8, PPP1R3F, SPTY2D1, ERCC6L, PPIAP15, TTC41P, MRPS11P1, MRPL3, FH, PBK, CHEK1, XPO5, FAM110A, RAC1P5, HSPE1, RP11-959I15.1, AC016577.1, CCDC25, MRPL51, MAD2L1, HSFX2, SERF1A, C6orf136

Transcription factor: E2F6 (E2F transcription factor 6)
